response to hepatocyte growth factor
Homo sapiens, Harmonizome dataset GO Biological Process Annotations 2015

Any process that results in a change in state or activity of a cell or an organism (in terms of movement, secretion, enzyme production, gene expression, etc.) as a result of a hepatocyte growth factor stimulus. (Gene Ontology, GO_0035728)

Link: http://amigo.geneontology.org/amigo/term/GO:0035728
Set type: biological process

Genes (7):
SIRT2, BCAR1, MED1, CRIPTO, NRP1, HGF, VIL1
